Breast_Huper07_66genes_LuminalCells
Homo sapiens, GeneSigDB

Table 1b. Genes most differentially expressed in luminal cells

Tissue: Breast
Study organism: Human
Platform: affy_U133A
Source paper: PMID 17409405, Table1b1

Genes (59):
- ADAMTS5 (ADAM metallopeptidase with thrombospondin type 1 motif 5)
- ALCAM (activated leukocyte cell adhesion molecule)
- ANPEP (alanyl aminopeptidase, membrane)
- ANXA11 (annexin A11)
- BACE2 (beta-secretase 2)
- BIK (BCL2 interacting killer)
- CCN1 (cellular communication network factor 1)
- CLDN4 (claudin 4)
- CLDN7 (claudin 7)
- CNN3 (calponin 3)
- CST6 (cystatin E/M)
- DDAH1 (dimethylarginine dimethylaminohydrolase 1)
- DKK1 (dickkopf Wnt signaling pathway inhibitor 1)
- EFEMP1 (EGF-like fibulin extracellular matrix protein 1)
- ENO2 (enolase 2)
- FUCA1 (alpha-L-fucosidase 1)
- FUT3 (fucosyltransferase 3 (Lewis blood group))
- GABRP (gamma-aminobutyric acid type A receptor subunit pi)
- GAD1 (glutamate decarboxylase 1)
- GPRC5A (G protein-coupled receptor class C group 5 member A)
- HLA-B (major histocompatibility complex, class I, B)
- HLA-C (major histocompatibility complex, class I, C)
- HLA-F (major histocompatibility complex, class I, F)
- HLA-G (major histocompatibility complex, class I, G)
- HMGA1 (high mobility group AT-hook 1)
- IDH2 (isocitrate dehydrogenase (NADP(+)) 2)
- IGFBP3 (insulin like growth factor binding protein 3)
- IGFBP4 (insulin like growth factor binding protein 4)
- IL32 (interleukin 32)
- INHBB (inhibin subunit beta B)
- KLK6 (kallikrein related peptidase 6)
- KRT15 (keratin 15)
- KRT18 (keratin 18)
- KRT19 (keratin 19)
- KRT8 (keratin 8)
- KRT81 (keratin 81)
- KRT86 (keratin 86)
- LCN2 (lipocalin 2)
- LOXL1 (lysyl oxidase like 1)
- MALL (mal, T cell differentiation protein like)
- METRN (meteorin, glial cell differentiation regulator)
- MLPH (melanophilin)
- MYO5C (myosin VC)
- MYO6 (myosin VI)
- NR2F2 (nuclear receptor subfamily 2 group F member 2)
- PLAAT3 (phospholipase A and acyltransferase 3)
- PROM1 (prominin 1)
- PSMB8 (proteasome 20S subunit beta 8)
- PSMB9 (proteasome 20S subunit beta 9)
- RAB4B (RAB4B, member RAS oncogene family)
- SCCPDH (saccharopine dehydrogenase (putative))
- SEMA3B (semaphorin 3B)
- TBL1X (transducin beta like 1 X-linked)
- TM4SF1 (transmembrane 4 L six family member 1)
- TNFAIP2 (TNF alpha induced protein 2)
- TPM4 (tropomyosin 4)
- UGCG (UDP-glucose ceramide glucosyltransferase)
- VWA1 (von Willebrand factor A domain containing 1)
- WFDC2 (WAP four-disulfide core domain 2)
